Organism: Homo sapiens
Source: Probes & Drugs

Targets (5):
- ABL1 (ABL proto-oncogene 1, non-receptor tyrosine kinase): biochemical pActivity 8.31
- MAPK14 (mitogen-activated protein kinase 14): biochemical pActivity 6.48
- PDGFRA (platelet derived growth factor receptor alpha): biochemical pActivity 7.06
- PDGFRB (platelet derived growth factor receptor beta): biochemical pActivity 7.06
- SRC (SRC proto-oncogene, non-receptor tyrosine kinase): biochemical pActivity 7.18

Compound: PD083560
